# Cytoskeleton: motor protein: dynein

Organism: Caenorhabditis elegans
Source: WormCat

Genes (22):
- C06A8.6 (U2A'/phosphoprotein 32 family A C-terminal domain-containing protein)
- dhc-1 (Dynein heavy chain, cytoplasmic)
- dhc-3 (Dynein Heavy Chain)
- dhc-4 (Dynein heavy chain linker domain-containing protein)
- dlc-1 (Dynein light chain 1, cytoplasmic)
- dlc-2 (putative dynein light chain 2, cytoplasmic)
- dlc-3 (Dynein light chain)
- dlc-4 (Dynein light chain)
- dlc-5 (Dynein light chain)
- dlc-6 (Dynein light chain)
- dli-1 (Dynein light intermediate chain)
- dnc-1 (Dynactin subunit 1;Dynein associated protein domain-containing protein)
- dnc-2 (putative dynactin subunit 2)
- dnc-3 (DyNactin Complex component)
- dnc-4 (Dynactin subunit 4)
- dnc-5 (Dynactin subunit 5)
- dnc-6 (Dynactin subunit 6)
- dph-7 (WD_REPEATS_REGION domain-containing protein;methylated diphthine methylhydrolase)
- dyla-1 (DYnein Light chain, Axonemal p28 type)
- dylt-1 (DYnein Light chain (Tctex type))
- dylt-3 (DYnein Light chain (Tctex type))
- dyrb-1 (Dynein light chain roadblock)
